Organism: Homo sapiens
Source: Harmonizome dataset TISSUES Experimental Tissue Protein Expression Evidence Scores
Set type: tissue
Association: protein-tissue associations by integrating evidence from experimental studies
Measurement: association by data aggregation

Genes (1648):
NRIP1, VHL, HSPG2, COL12A1, FLNB, FLNC, ITIH1, NKTR, GPI, NHERF4, NFE2L1, RPS6KC1, AHNAK2, MYH9, ERGIC1, DMRTB1, MSMB, TAGLN, GGA1, DENND2B, STS, HOXB13, RPL12, DRC7, ENO1,
PLA2G6, MAP1S, RPL18A, SAMD4A, SAMD4B, XRCC6, FTL, LHPP, KLHDC2, MMS19, ACTN4, SERF2, IQCN, KLHL10, LGMN, ADIPOR1, KCTD19, TUBA1B, EDC3, RFPL4A, YBX2, NCOA4, UBA52, HNRNPA1, TPI1,
NT5C1B, RPGRIP1, NACA, RPL7A, KIFC3, DOCK9, ACSBG2, PPIA, PRR30, KLK2, KLK3, CARHSP1, TTC12, CHKB, RPL37A, SH3GLB2, KRT6A, MROH7, VWA1, SERPINA4, BUB1, PHF7, RPS27, RPS24, RPS25,
RPS20, RPS21, RPS29, ODF2, TMSB4X, CDKN3, IRGC, PGK2, DNAAF8, FASN, SPATA6, SPATA4, GART, DCAF5, OAZ1, EEF1G, RPL8, RPL9, RPL6, RPL4, SCD, RPL7, PRM1, PRM2, MIEF1,
WDR48, MKRN2, PBK, PCYT2, PHGDH, RNFT1, GPBP1, RACK1, FHL1, FTH1, FLNA, YEATS2, TUBB, DHX9, B2M, PSAP, RFX4, RFX2, TXNIP, CLIC4, BRDT, SUPT20H, SRRM2, ARHGAP28, SEMG1,
SEMG2, DAZL, ATP5F1A, LMNA, KRT8, PHC2, VCF1, CDCA7L, MORC2, NEK4, AURKC, ACADVL, SKAP2, ZHX3, FBXL5, DES, ATP5F1B, CLPB, KRT19, KRT18, CMTM2, PPP2R1B, ZMYND12, ZMYND10, BOLL,
HDLBP, CREM, AIDA, BAG5, TMPO, PSPC1, SUN1, MAEL, DDX4, SMG9, DDX39A, ACTB, MMP2, UBB, UBC, PKM, NONO, MYCBPAP, ANKRD7, PIAS4, HMGB1, GEMIN4, TGM4, EIF3L, ANXA2,
NXF3, RPL35A, RIOK3, GATC, SYMPK, DCAF12, GLB1L, NEFL, LCA5L, PRDX1, ZC2HC1C, DEF8, SORD, POLR1B, SPDEF, SUGP1, PITRM1, RNASE1, ACRBP, RPL37, RPL31, RFPL3S, SPAG6, P4HB, SPAG5,
STEAP2, HARBI1, SPON2, RNF38, INTS7, INTS6, MYL6, MYLK, STK31, DNAAF3, CLEC16A, SCAP, LDHC, IFT122, GRN, ATP1A1, HMG20A, MLF1, VCL, VCP, TUBG1, RNF138, ZFAND4, POLRMT, CORO7,
BCAT1, HSP90B1, CMTR1, DDX23, DDX20, GNAS, CBY2, SINHCAF, RPS3A, TCP11, KIF2C, KIF2B, ZWILCH, ACTL7A, ETNK2, TMEM214, TMEM219, TPM3, CCT6B, KAT7, FSCN3, RDH11, MBTPS1, TACC2, RPL38,
RPL39, RPL34, RPL35, RPL32, RPL30, ATF4, SLC2A14, RPL23A, BSG, GSG1, AMD1, FGFR1, MEA1, C16orf82, FHL5, PRMT2IP, FBLN2, HSPH1, WASF1, ADAD1, POC5, SHCBP1L, CCT3, STAG3, RPL27A,
PGAM1, HMGA1, RPL13A, RPLP2, RPLP1, RPLP0, TMEM266, AP1M1, TKTL1, TKTL2, MCM4, CABS1, SLC25A44, FDXR, CRISP2, TNNT2, SLC25A3, FOXA1, GAA, TTC21A, TRIM36, ADO, H1-10, ACTG1, ACTG2,
RPS15A, QARS, SACK1H, NPM1, PPP3R2, SERP1, MYO3A, RPL41, RAE1, INTS15, NELL2, CSRP1, ABCC4, GOLGA7, DNM2, LDHA, CFL1, TMEM212, IPO13, NDRG1, ZNF587, TSSK6, SWT1, AKAP3, ATP6V1B2,
RPL36A, SPDYE3, DNAI1, CCIN, TMEM97, RPS13, RPS12, RPS11, RPS10, RPS17, RPS16, RPS15, RPS14, RPS19, RPS18, EIF4A1, TLE4, LRWD1, TUBA3C, TUBA3D, CLDN4, MRFAP1, DHCR24, GAPDHS, VPS35L,
PAK4, PAK6, CLGN, SMARCA5, COL6A3, CKB, HSP90AB1, SUMO2, ACP3, ZNF574, RPL14, RPL15, RPL17, RPL10, RPL11, RPL13, RPL18, RPL19, SYVN1, AMZ2, MYH10, MYH11, LEF1, FAU, PIWIL2,
PIWIL1, SPDYA, NUP58, PABPC1, CABYR, SRP9, NUCB1, COPA, GPR137, ATF7IP, PNPLA6, WBP11, ACE2, NCAPD2, LTF, CNTN1, IQGAP2, RPS27A, LAMA3, LAMA5, AP1G1, HSP90AA1, HSPA2, HSPA8, DMAC2,
ZNF600, RPS4X, SLC25A6, RPS7, RPS6, RPS5, RPS3, RPS2, RPS9, RPS8, RPSA, RPL29, RPL28, RPL24, RPL27, RPL26, RPL21, RPL23, RPL22, TRIM37, TPP2, TMPRSS2, CCNL2, MCRIP2, ACTA2,
MGAT4B, GMCL1, TPT1, APLP2, GK2, DPY19L2, ROPN1L, RPL10A, USP2, APH1B, ALDOA, KRABD1, ATRN, ITGA3, SIDT2, PRKAR2A, CALM3, DLGAP5, MYDGF, LRRC27, LRRC20, CFAP210, ALPL, GOLGA8F, PTPMT1,
SGSM3, GGA3, PSMB4, LMBR1L, CIBAR1, SYCE1, ZPBP, GPATCH2, TTC29, IFT56, ENO4, ODC1, GHITM, MAP1B, EPB41L3, EPB41L5, WNT2, PACRG, NGLY1, LMX1A, CCNA1, LAMB2, MGA, MGP, GAS2L1,
JPT2, ABI2, NUCKS1, XRCC5, ACACB, GLT8D1, SERPINB6, EXD2, ELP3, SPATA16, SPATA18, HLA-B, CITED1, ACTN1, ABLIM1, GDI1, INSL3, FECH, KLHL12, KLHL17, NOTCH2, GPHRB, TPD52L3, USP9X, CATSPERE,
TUBA1C, PCID2, LOXHD1, CEP43, DHX29, SSX2IP, TLE5, HSPA4L, LYPD4, MARCHF10, PLCD1, SLC38A7, SLC38A9, YBX1, POM121L4P, DAW1, HSPD1, CTSB, PDPN, TMEM94, UBA2, UBA1, PENK, JARID2, ACOT13,
GOLGA8DP, NR5A1, CACTIN-AS1, USP16, INPP1, CHCHD2, ZNF512, TSPYL6, GSTA1, DYNLT1, SIGLEC14, SYNPO2, YWHAQ, YWHAB, SPMIP4, PPIF, KBTBD4, TSR1, GFM1, SLC4A4, DCTN4, PLCL2, RAN, MAP3K20, C1QBP,
RAD54L, ABCB6, PRR35, MKNK1, OSBP2, TBCCD1, CAMLG, HLA-DQA1, ANKMY1, XBP1, C2orf42, CDCA8, RELA, COPS8, COPS3, TEX10, ENO2, GLO1, TTC16, DALRD3, GTF2A1L, OBSL1, CATIP, EIF1B, WBP2,
COL6A2, RNF123, GPN1, PDZRN3, DDX25, DDX24, DIS3, ZCCHC17, DST, NFATC4, CDK20, NRIP3, SH3GLB1, CHERP, TEX19, TEKT3, FOS, SEC14L1, UPF1, EFHD2, VWA3B, SERPINA3, ANP32B, RUBCN, CSRNP2,
TMEM130, TCP10L, RPS26, RPS23, RPS28, TMBIM6, TMBIM1, DRD4, SNAPC3, ODF1, CEBPZ, COX6A1, ATP6V1E2, SSR2, SSR4, HM13, PGK1, SLC12A4, AFAP1L2, OS9, TMED4, TMED2, HNRNPK, HNRNPC, SPATA8,
SPATA3, SPATA2, SPATA7, DNMT1, TNP1, SLC6A16, HMGCS2, EEF1D, RPL5, TMEM69, FSCB, HOOK1, TMEM67, ZNF540, FAM163A, PTGES3, HDGFL1, NOP14, AMOTL2, DNAJC10, DNAJC19, EDF1, NUP214, NUP210, ECH1,
DHX16, NOX5, NAA20, HSPA13, KIF9, CCDC74B, LAPTM4A, SLC9B1, NUTM1, FHIP1B, AQP5, GATAD2A, ARL4A, GLRX3, KLHL7, TCTN1, FATE1, BSCL2, UBQLN3, ULK4, UBQLNL, SV2A, EHF, ZNRF4, EFCAB6,
PRKCSH, DHDDS, CEP350, TRAPPC12, PI4KAP2, HDHD5, MAP3K11, CTNNA1, CERS3, POLE3, SLFNL1, PTTG1IP, DKKL1, GRINA, GTSE1, TCEA2, CLIC1, ANKLE2, EFHC1, OGDH, H3-3B, H3-3A, MAU2, CSNK1A1, LDLR,
UBFD1, ACRV1, CAVIN3, KASH5, FLVCR2, FOXH1, KRT7, KRT5, SPTBN1, REC8, CHMP2B, H2AZ1, NCAPG2, DPEP3, UBE2D3, SAP130, FBXO31, MBOAT2, RNF19A, CCDC7, HP, LETMD1, ZNHIT3, TTYH2, TBPL1,
NHERF1, CPD, KRT14, TM9SF4, CMTM6, FUS, CLK2, SPATA33, ELN, IGHV1-69, RORA, ZNF473, KPNA5, KPNA3, HSPB1, PEDS1, TMEM59, PRND, ACLY, PRSS54, SPATA31G1, CD177, PIP4K2C, DEFB119, PMEPA1,
TMSB10, NDC1, TRIM28, NAP1L1, ABHD8, ABHD2, USO1, PTPA, TBC1D23, ARPC4, TBCK, SKP1, CRYBG3, TFIP11, CDH2, FAM53C, AHCY, TSACC, DDX5, HLA-C, FADS2, PRKRA, MST1, AP1S2, NAE1,
USP32, PPFIBP2, NPAS2, FSTL3, NUF2, IGHMBP2, RNF220, DAZAP2, LCP1, CEP170, NAPRT, ATP6V0C, RPRD1B, ASAH1, NCAPH, BCAS3, BNIP3L, LIMK2, CCDC74A, PTBP2, MYG1, RFC3, REEP1, REEP6, ARL6IP5,
ABCD3, NUP133, NDUFAF7, TIMM50, MSL3, PARPBP, LY6G5B, FAM117A, UQCRH, UQCRB, BTF3, PSMA7, AGPAT5, ANGEL1, UBR7, CCNH, PIAS2, TEX30, SDHD, FAM114A2, C22orf23, TGM2, EIF3I, EIF3A, EIF3B,
EIF3E, RNF149, RNF141, VPS37A, ADAM29, MEST, MRGBP, PYGB, PMS1, OSER1, CDC20, STAG3L1, VPS39, PFN1, AMACR, EGLN2, GTF2A2, CALD1, SOX30, LANCL1, RAB7A, GET1, UROD, RPRD2, KLHL25,
POLL, GGN, SPIN1, JAM3, NLRP2, C5orf47, SNX14, SPINT2, EEF1B2, BRAP, NELFA, XPO7, SESN3, BMERB1, DBI, CCDC90B, AMPD2, PRDX6, PRDX3, PRDX2, GALC, FXYD6, FXYD3, CHTF8, GPRC5B,
SMC4, HIGD1A, TRAF2, CEP41, CTTN, DHRS7, CACUL1, OSBPL10, TMED10, PRSS23, CATSPERT, SECISBP2, CCDC87, TOMM20, NUMA1, CNDP2, EMC1, FOLH1, EXOC5, CENPU, DHX38, TRIB2, NR4A1, NDUFB5, MRRF,
PHB1, LYPLA1, SPAG9, P4HTM, MIR3124, RNF32, MYL9, SURF4, CCDC136, STK36, ATP5MC2, PRPS2, SPPL2B, RETREG3, RETREG1, ZC3H15, SPHK2, GARIN1B, UTRN, RNF139, DGLUCY, MYO1C, CTPS1, ZFAND3, DR1,
CAP1, RRP12, TSFM, KRT75, PTK7, DDX27, RAB3IP, DAXX, H2BC21, SLC44A4, C1S, GPR107, MFAP3L, HIPK4, EIF1, COPZ1, IFI6, CFAP100, NECAP2, PLK2, DPPA2, TRIM41, HMGN2, TTLL5, TTLL4,
TTLL2, PSME3IP1, NISCH, SAXO6, CD63, SREBF1, OXCT2, MTA1, ACTL7B, SFMBT1, ZPBP2, TPM2, TPM1, SH3RF2, CCT6A, CANT1, PERP, PER1, GAPDH, RPUSD3, SLC3A2, G2E3, WDR54, EIF4G3, EIF4G2,
EIF4G1, KIF20A, RPL36, PLPP3, PLPP1, BUB1B, PPWD1, DRP2, SENP1, HERPUD1, TSC22D1, TSC22D3, TSC22D2, COXFA4, EIF6, CRY2, HDIP1, H2BC1, HENMT1, MARCKSL1, TP53TG3B, SCAF4, SCAF8, RBM6, RBM3,
RBMX, FBLN1, LZTFL1, ADAD2, SIRT3, LITAF, CCT7, CCT5, UBE2V2, LBR, LBH, IMP3, SNX6, FABP3, MED16, MLEC, SLC30A3, EIF5A, SLC15A5, GARIN3, GARIN4, DCUN1D1, IL17RC, TES, MT-ATP8,
OSBPL9, AADACL2, PSMC3, MARCHF3, MARCHF8, WT1, SPIDR, NME4, SMA4, TPST1, SQSTM1, EPC1, PKMYT1, TMF1, CCDC62, CABLES2, WDTC1, NF1, STRIP1, AZGP1, ZNF816, RRAS, NIBAN2, RNPS1, DYNC1H1,
CCNB2, PZP, LAMC1, MDH2, AKT1, BOLA2B, HORMAD1, TESMIN, CAPNS1, PSD3, TM4SF1, KPNB1, HUWE1, ELMO2, ISG20L2, RPAP1, SON, PDIA3, CD164, TSGA10, CRB1, SPATA31F1, DNASE1L3, CXXC1, THAP3,
TXNDC2, TXNDC5, NUP50, SPINK2, RSPH6A, NEK10, H2AC1, CD276, ADAM32, DDB1, DEDD, DYRK1B, CLU, ASF1B, ZNF207, ZNF200, IDH1, GLYR1, IFITM3, CTR9, TRO, SLC26A8, BNIP2, AKAP12, IMPDH2,
JAG1, ADAMTS1, RPL23AP53, C1orf56, RACGAP1, POLA2, CUL4A, PARP6, SPOCK2, SEC23IP, DTL, RBM14, CYB5R2, BCAR1, CD99, CD9, RPL22L1, SLCO3A1, ZNF281, LDHB, PLEKHG4, RNF10, STK40, COX4I1, CCDC117,
CCDC110, IPO11, UQCRC2, GJA1, KDM3A, FER1L6, TARP, PSMA6, MYCBP, NDRG4, SRSF3, SRSF2, TIPARP, PIGG, NTRK3, CRY1, AKAP4, TUBE1, SORT1, NUCLEOLIN, GUCA1A, SYCP1, ADAM3A, SHC1, SMPDL3A,
PPP1R15B, CLTC, NKX3-1, SNRPN, SNRPB, PTTG1, EEF2, GTF3C3, GTF3C2, ATP6AP1, RAB43, RALGPS2, CAPN11, COX7B, COX7C, SYNJ2, PCDHA9, IFIT5, EIF4A2, C5orf58, LTBP1, MBD3, MLPH, REXO2, SLC25A19,
TUBA3E, STAR, COX6B1, IRF7, ZBTB17, TEX101, CMTM7, PARK7, DMTF1, VIM, AP2M1, DAP, LRP12, BBS9, CSDE1, HMCN2, ARF1, ARF4, RAB11FIP4, MFSD2A, GKAP1, ANXA11, LDHAL6B, CATSPER1, CATSPERG,
ITFG1, ANKHD1, GOLGA7B, NT5C3A, MIR1244-1, MTMR6, MTMR2, CYB561, PRKCZ, CCDC92, SETDB1, MORF4L2, SAT1, RB1CC1, ECI2, TPTE, GDF15, PPP2R1A, REC114, PDE1A, DYM, SLC45A3, RANBP3, A2M, TMEM38B,
HNRNPA2B1, COG8, COG2, COG1, PCBP2, PCBP1, C1QL3, RFWD3, DESI2, RARS2, HEBP2, C19orf48P, FAM186B, ANKRD28, SPARCL1, MYOF, CNOT7, MYO6, SLC12A6, TUBB2B, PIWIL4, GABARAPL2, TAGLN2, CLSTN3, OVOL1,
GSN, XRN2, CTNNBL1, IDE, ORC2, ORC1, GARIN5A, RGS22, UTS2, CYB5A, CYB5B, GTSF1, RSL24D1, MTMR14, RMND5B, PPP1CB, HSDL1, CMAS, DDX17, ARFIP2, COXFA4L3, MSH2, MSH6, LRRC73, RAI14,
PHTF1, TNPO3, HCFC2, ROPN1, MOV10L1, SMCP, TTC7A, MCM3, FBXO24, FAM107B, PCMTD2, TOR1AIP1, KIFAP3, CST3, HSD11B1L, CYCS, ANAPC16, METAP1, MRPS31, LAMA4, VSIG1, SPATC1, CCHCR1, MAGI1, SPATA22,
C11orf71, CFAP300, TSPAN1, THBS3, SCP2, DOK5, ODAD2, HSPA5, CEP85, HNRNPDL, TTK, TMEM263, SRPK2, RPN1, RPN2, PAPOLB, CYP51A1, WDR62, ASRGL1, SKIC8, USP44, VDAC1, ACSL3, ACSL6, NEURL1,
COMMD4, ZMYM2, GTF2I, DHFR, NOMO2, MTFP1, SLC2A8, TBC1D3C, IQUB, C9orf43, PAN2, DPP8, POM121L7P, GOT2, RBL2, PEA15, CADM1, PHF13, GNRHR2, SEPTIN10, TBC1D3P2, GPX4, GRAMD1C, ROPN1B, YIPF2,
LRRC75A, USP1, USP4, SNHG32, UBE2Q2, FBL, ITGA1, ART3, CRTAP, SRBD1, CFI, CFD, MAGT1, PHACTR4, RAD9B, ERGIC3, CALM2, CALM1, LYAR, CAMKK2, RPL36AL, CHMP5, GALNTL5, ENTPD6, LRRC26,
LPCAT3, LPCAT1, LOC400590, SEC61A1, SEC61A2, NPC2, RAB3GAP2, KDM1A, BTG4, BTG2, BTG1, PSMB5, PSMB1, NACC2, VPS13C, BEX1, TMEM163, SELENOF, MB, TSPY1, SLC17A5, PPP3CA, PPP3CB, PPP3CC, MTCH1,
SYT4, TIAL1, FUBP3, NBL1, SMPD1, BRIP1, TTC28, SORBS2, FBXO11, FBXO15, EPB41L2, ACSS1, ILF3, ILF2, PPT1, GBX2, ADAM10, ADAM15, ADAM18, NDEL1, PCSK4, PLTP, PPP1R13B, ATP7A, ASTN2,
RSRC2, TNNT1, KRT32, KRT36, TIMP1, AHRR, ADCY8, DDI1, MEIS2, ADCY10, OPTN, ACACA, PLA2G2A, BACC1, CYFIP2, NUP188, OSR1, CSNK1G1, FAM76B, ELP5, KLHDC3, ASXL1, ASXL3, SPATA17, HLA-A,
BEX3, EZR, GSTZ1, RAB6B, GDI2, IFT70A, SPART, HGSNAT, COX5A, TMEM254, SIPA1L2, SLC35F5, LMAN1L, TRMT112, MPC2, TSPAN16, TMUB2, PDXK, ALG1, RNGTT, KLHL13, AZIN1, ZNF655, ZNF384, SNRPD2,
IFT46, EHMT1, TPD52L2, FAM204A, APEH, DEFB130A, KCTD13, SLC25A31, SLC25A32, SLC25A38, TUBA1A, IGSF10, AGPS, STOM, NPLOC4, GPC4, GPC5, NSD2, EDC4, ANAPC2, EXOSC10, MOB4, EEF1A1, EEF1A2, CALR,
LSAMP, DHX40, PFN4, DCXR, NFYC, NFYA, CCNI2, CYTH2, DPH3, DCN, DCK, ARCN1, LRRC37A3, PDHA2, TCAP, CALCOCO2, RGS7, RGS3, RGS9, MRPS6, CD24, PSG1, TMEM242, DDA1, H1-3,
H1-4, H1-1, CAB39, BCL2L14, ISYNA1, GTF2H3, BLOC1S6, YBX3, STIP1, ENTR1, CDIPT, NCOA1, POTEM, NID2, NID1, FANCL, CA5B, HNRNPA0, HOXA1, MTX2, KRIT1, CTSH, CTSD, CTSF, CTSV,
PDPR, PWP1, PHF20, GLUL, TMEM31, POGK, ANO10, IP6K2, PRSS37, SYNGR2, USP15, UBAC1, SUPT5H, FXR1, RHBDD2, TSPYL5, TSPYL1, TSPYL2, B4GALNT3, GSTA4, GSTA2, STRA6, CNBP, AGAP4, GDPD5,
YWHAE, PLD6, SCNN1A, RPSA2, RUSC1, PPIG, PPIB, LLPH, NAA50, CFDP1, TPPP2, RBM26, EPHA4, GLB1L2, ARL1, RRM1, TF, SRSF11, NECTIN3, RWDD2B, GFM2, DCTN2, SLC4A8, RPS4Y1, IGSF1,
ITGB1, CFAP61, FGA, FGB, RNASEH2C, HNRNPR, HNRNPL, GOLGB1, SNRNP200, ITGA11, HERC2, IFNB1, CALR3, STIM1, MAP2, MAP7, FANK1, YY1AP1, ZC3H11D, HK2, HK1, PDHX, PDHB, LRRC18, EXOC3-AS1,
DROSHA, AARS1, HSFX1, PPHLN1, SIRPD, TRAPPC8, RRN3P2, UBTF, CDCA2, CDCA7, CDCA4, CDCA5, CFAP44, KLK4, ZNF846, COPS5, FDFT1, IGF1, TEX15, TEX11, CXADR, DYNLL1, DYNLL2

Gene set: internal male genital organ
The internal organs in the male that are concerned with reproduction, including the testis, epididymis, ductus deferens, seminal vesicle, ejaculatory duct, prostate, and bulbourethral gland. (BRENDA Tissue and Enzyme Source Ontology, BTO_0003096)
